# ZNF618 (zinc finger protein 618)

Organism: Homo sapiens
Source: DoRothEA, low-confidence levels D and E
Confidence scale: A (highest, curated) to E (lowest, predicted from motifs or co-expression)

Confidence E, positive mode of regulation (536):
AADAT, ABCA2, ABHD10, ACCS, ACE, ACOX2, ADAM19, ADAM22, ADGRA2, ADGRA3, AFAP1L2, AGO1, AGRN, AJUBA, ALMS1, AMOT, AMT, ANGPT1, ANK1, ANKFY1, ANKMY2, ANKRD6, ANKS6, ANXA4, APBA1,
APOBEC3C, APOBEC3D, APOBEC3F, APOBEC3G, ARHGAP12, ARHGAP25, ARHGAP28, ARHGAP29, ARHGAP33, ARHGEF11, ARHGEF17, ARHGEF40, ARHGEF6, ARHGEF9, ARMCX2, ARMCX4, ARMCX6, ARVCF, ASAP2, ASB1, ASB9, ASIC1, ATF7IP, ATXN1, ATXN7L1,
AZIN2, B3GALNT1, B3GALT2, B3GNT9, BAHCC1, BICRAL, BNC2, BOC, BPTF, BSCL2, BTN3A1, C11orf21, C20orf96, C2orf81, C3orf18, CABIN1, CACNA1D, CACNB3, CALHM5, CAMK2G, CAPN5, CAPRIN2, CAPS2, CBFA2T2, CC2D2A,
CCDC170, CCDC171, CCDC191, CCDC74B, CCDC8, CD248, CD47, CD83, CDCA7L, CDK15, CDK20, CDK6, CDON, CELSR2, CEP164, CEP78, CFAP418, CHD3, CIROZ, CIT, CLASP2, CLCN2, CMKLR1, CNNM3, CNPY3,
CNPY4, CNTLN, COL5A1, CRMP1, CROCC, CSRNP3, CTPS2, CUBN, CUL7, CUL9, CXCL12, CYB5R5, CYP4V2, DAGLA, DBH, DBP, DCLK2, DENND2B, DENND6B, DFFB, DGLUCY, DIXDC1, DLEC1, DLG3, DMAP1,
DNAAF9, DNMT3A, DNMT3B, DOCK1, DOCK10, DROSHA, DRP2, DTX3, DVL2, DZANK1, DZIP3, EDA, EDNRA, EEIG2, EFHC1, EFS, EHMT2, EIF2S1, EMC10, ENC1, EPB41L1, EPB41L2, ERLIN2, ESR1, ETFBKMT,
ETV1, EVC, EXOC3L4, EXOC7, EXOG, FAM110A, FAM117A, FAM120C, FAM13C, FAM168A, FAM171A1, FAM78B, FAM90A1, FANCC, FAT4, FBLN7, FBXL22, FCHSD1, FCSK, FERMT1, FGD1, FGFR4, FKBP9, FLNB, FLRT2,
FOXRED2, FOXS1, FREM1, FRK, FRMD4A, FRMD6, FSCN1, FUT8, FZD1, FZD2, GAL3ST4, GALM, GALT, GARNL3, GGCX, GHDC, GLCCI1, GLCE, GLG1, GLI2, GLI3, GLT8D2, GOLGA8R, GPLD1, GPR161,
GUCY1A1, HAAO, HACD4, HAUS5, HCN3, HEMK1, HERC6, HFE, HHIPL1, HLA-A, HLTF, HMGN3, HVCN1, IFFO1, IFIT1, IFIT2, IFT140, IFT172, IFT27, IL16, IL17RD, IL17RE, IQCK, IQSEC1, IRAK1BP1,
ITFG2, ITGAL, ITGB7, KAT6B, KCNC4, KCNE3, KCTD7, KDM2B, KDM4A, KHDC1, KIAA1614, KIAA1755, KIRREL1, KLHL14, KLHL32, KLHL33, KY, LASP1, LBHD1, LDOC1, LIMA1, LIMD1, LINGO1, LLGL1, LMO7,
LRP5, LRP6, LRRC17, LSP1, MAGEE1, MAML3, MAMSTR, MAN1C1, MANBA, MAP4K2, MAPK10, MAPKBP1, MARVELD1, MAST3, MBOAT1, MED22, MEF2C, MEGF8, MEST, METAP1D, MICAL3, MINDY1, MIPOL1, MKS1, MRC2,
MTA3, MTARC1, MTBP, MTCL2, MTHFD2, MVB12B, MX1, MYH10, NAB1, NAP1L3, NAV3, NBPF11, NBPF12, NBPF15, NBPF3, NDRG3, NEO1, NFIX, NFYC, NHLRC3, NHLRC4, NICN1, NID2, NOP16, NOTCH2,
NR3C2, NRIP2, NSD1, NTHL1, NUDT6, NUMA1, NYNRIN, OAZ2, OBSL1, OGG1, OLFML1, OLFML2B, OPRL1, OSBPL7, OSGEPL1, OXER1, P2RX7, PARP10, PARP8, PAXIP1, PBX2, PCDH18, PCDHGA6, PCED1B, PCNX2,
PCNX4, PCYOX1L, PFKM, PHC1, PHC2, PHLDB1, PIAS3, PIP4K2B, PJA1, PLA2R1, PLAAT4, PLD4, PLEKHA6, PLEKHG3, PLPPR4, PLXNA3, PLXNC1, PLXND1, PNKD, PNMA8A, POFUT3, POGLUT3, POLR3B, PPIP5K2, PPM1H,
PRDM16, PRDM5, PRDM6, PRICKLE1, PRMT2, PRMT7, PRR12, PRRG3, PRTFDC1, PRTG, PTCH1, PTCH2, PTK7, PTPRN2, PYROXD2, QDPR, QPRT, RAB36, RAB7B, RAB9B, RAD51D, RAD54B, RAI1, RALGPS1, RAMP2,
RAPGEF2, RARG, RBFOX2, RBL1, RBM43, RBM4B, RFX7, RGS3, RNFT2, ROBO1, RTP4, RUNX1T1, SALL2, SAMD12, SAMD9L, SARDH, SARM1, SAXO6, SCN8A, SDC4, SEMA3D, SEMA4F, SEMA5B, SEMA6D, SEPTIN8,
SESN3, SLC12A9, SLC16A2, SLC23A2, SLC24A1, SLC27A3, SLC2A10, SLC2A11, SLC35E2A, SLC35E3, SLC45A3, SLC46A1, SLF2, SLFN12, SLIT2, SMARCA2, SMARCAL1, SMO, SNHG28, SNPH, SNX19, SOX6, SPON2, SPTAN1, SPTBN5,
SSPOP, STIM2, STIMATE, STK32A, STMN3, STOX2, SUFU, SULT1A1, SUOX, SUSD2, SYNE1, SYTL2, TAB1, TARS2, TBC1D9B, TCF19, TCF7L2, TESK2, TET1, THRA, TK2, TLR3, TLR5, TMCO4, TMEM119,
TMEM131L, TMEM132E, TMEM144, TMEM14A, TMEM218, TMEM39A, TMEM9, TMEM94, TMEM98, TNFRSF14, TNFRSF19, TNRC18, TNRC6C, TNS3, TPCN1, TRAIP, TRAM1L1, TRANK1, TRDMT1, TRERF1, TRIL, TRIM3, TRIM45, TRO, TSC2,
TSPAN9, TSPOAP1, TTC28, TTC3, TTC5, TTC8, TTLL1, TUB, UBA7, UBALD2, UBTF, UNC119, UNC5C, UNK, VASH1, VAV2, VOPP1, VSIG10, VSTM4, VSTM5, VWA7, WDR17, WWP2, XAF1, XXYLT1,
XYLT2, ZBTB12, ZBTB14, ZBTB22, ZBTB40, ZC2HC1A, ZC3H12B, ZC3HAV1L, ZC4H2, ZDHHC15, ZEB2, ZFP41, ZFP64, ZMYM3, ZMYND15, ZNF135, ZNF182, ZNF236, ZNF280D, ZNF362, ZNF391, ZNF423, ZNF445, ZNF462, ZNF488,
ZNF491, ZNF519, ZNF521, ZNF532, ZNF575, ZNF641, ZNF662, ZNF70, ZNF827, ZNF90, ZSWIM5
